GO term: embryonic limb morphogenesis
Species: Danio rerio
Database: Gene Ontology annotations
Description: The process, occurring in the embryo, by which the anatomical structures of the limb are generated and organized. A limb is an appendage of an animal used for locomotion or grasping.
Identifier: GO:0030326
Parent terms: is a limb morphogenesis; is a embryonic appendage morphogenesis
Child terms with annotated genes: embryonic hindlimb morphogenesis (1)
Aspect: biological process
Evidence codes: IMP mutant phenotype

Genes annotated directly (2):
- sp8b (sp8 transcription factor b): involved in, IMP PMID:15358670
- sp9 (sp9 transcription factor): involved in, IMP PMID:15358670

Further genes annotated to more specific terms (1):
- tbx4 (T-box transcription factor 4)
